Organism: Homo sapiens
Source: ChEA3 tissue library, colon
Content: genes co-expressed with the factor in samples of this tissue

Co-expressed genes (300):
FANCB, ORC5, SLF1, IMMP2L, RPAP3, NUDCD1, CCDC138, SUV39H2, POC5, ZNF572, CSTF3, ATAD2, POLR3F, CENPQ, EXOSC8, MRPS30, RLIG1, TBK1, G3BP1, RSL24D1, FAM133B, NDC80, RAD51AP1, NUP58, NUP35,
ACTR6, FAM185A, GLMN, POT1, ERGIC2, CEBPZ, ZNF473, INTS13, CENPU, SSBP1, CBX3, ZNF860, PARPBP, FIRRM, PRIM1, ATPSCKMT, RFC3, TIPIN, CDK7, WDR36, DHX15, ZUP1, FANCI, TTK, ACTL6A,
RPP30, MSANTD4, ZMYM1, SUZ12, MRPL50, RRP15, TEX10, NARS2, THNSL1, MND1, GATC, HEATR1, NANP, PRPF40A, LIN7C, PPP6R3, KIF20B, DBF4, LDAH, DCAF13, MAGOHB, SASS6, JADE3, EIF3B, PCNA,
CENPK, BRIX1, RPE, NOC3L, OBI1, TSGA10, HELLS, GFM2, NEIL3, FASTKD2, CENPE, RPL37, LRRC40, MTREX, PSMD12, ZFAND1, YEATS4, RP11-578F21.1, WDR76, NAA35, NCAPG2, RPL23, GPR19, RDM1, RFC2,
PMS2, NOL11, SMARCAD1, CDCA2, MBLAC2, NFXL1, THAP10, KIF18A, ZBTB35, DLGAP5, KIAA1143, VRK1, THOC2, DDIAS, CHEK1, ALKBH8, SSX2IP, DCAF17, FAM216A, ZNF286A, THUMPD2, ZNF749, RFC4, ZNF148, GNPDA1,
CENPN, CEP57L1, RPF2, NUDT21, HNRNPR, ECT2, GTPBP10, PUS7, SLC39A10, PPAT, TRMT10C, BRIP1, NCBP1, INTS7, PEX3, NUP160, ZW10, SF3A3, NSUN2, FANCM, DSCC1, PALB2, XPO4, RAD18, FUNDC1,
PUM3, WDR75, HSPA9, TAF2, FAM76B, TEX30, H2AC25, TRNT1, EIF2S1, CEP295, POLA1, SVIP, KIF14, CEP57, CENPH, EZH2, LRR1, NEMP1, EXO1, ATAD5, PSMC6, UTP23, XPA, EIF3E, EFCAB7,
PPIL4, HACD3, KNL1, CPAP, PCID2, DNA2, ERCC6L, ASPM, EEF1E1, ZNF77, PAIP1, PSMG1, ZNF852, PRMT3, TMEM237, DIS3, OLA1, ZNF92, CCDC59, WDHD1, RBBP8, ABCE1, TTC21B, ZNF146, KNSTRN,
PLK4, CEP72, TNPO3, HOXC6, CENPI, AC004381.6, CCNE2, POLR3B, PLEKHA8, UTP6, RIF1, CCNB2, TSNAX, HAT1, RINT1, SRSF10, NUP54, GTF3C3, TRMT5, U2SURP, BUB1B, ZRANB3, NAA25, ACTR8, MED21,
ZNF680, C4orf46, TAF4B, ARL13B, HSF2BP, ATR, ZNF277, ARMC1, GIN1, RBM41, BLM, HBS1L, ZNF280C, USP1, RMND1, WRN, DARS1, DUS4L, CKAP2, ANLN, SAMD15, CFAP97, IQCB1, HNRNPA1P55, BORA,
DEPDC1, MRPL30, SKA3, USP45, RPP40, NUSAP1, ASF1A, CDC45, XPO1, MRPS22, COX11, RRN3, DIAPH3, ABCA11P, SSB, G2E3, AASDH, NUP98, ZSCAN21, ZNF670, LSG1, ZC3H15, DCUN1D5, SNRPB2, PDCD5,
MNAT1, APTX, SNRNP48, MIS18BP1, PFDN4, LARP4, LMBR1, CCNT1, STIL, UBE2V2, METAP2, CENPF, TFAM, ZZZ3, THAP9, NEK2, SGO1, KIAA1586, LSM8, RNF32, POLR1B, DENR, POLQ, INTS2, MPHOSPH9

Transcription factor: ZNF138 (zinc finger protein 138)
